# Microcytic anemia with liver iron overload ORPHA:83642

Organism: Homo sapiens
Source: Enrichr library Orphanet Augmented 2021
Set type: genes associated with a disease
Resource: http://www.orphadata.org/

Genes (101):
- AFF4 (ALF transcription elongation factor 4)
- AP1G1 (adaptor related protein complex 1 subunit gamma 1)
- APLP2 (amyloid beta precursor like protein 2)
- ARFGEF2 (ARF guanine nucleotide exchange factor 2)
- ARFGEF3 (ARFGEF family member 3)
- ARHGAP5 (Rho GTPase activating protein 5)
- ARL1 (ARF like GTPase 1)
- ATP13A3 (ATPase 13A3)
- ATP1B1 (ATPase Na+/K+ transporting subunit beta 1)
- ATP2C1 (ATPase secretory pathway Ca2+ transporting 1)
- ATP6V1A (ATPase H+ transporting V1 subunit A)
- ATP6V1C1 (ATPase H+ transporting V1 subunit C1)
- AVL9 (AVL9 cell migration associated)
- CANX (calnexin)
- CD46 (CD46 molecule)
- CDS1 (CDP-diacylglycerol synthase 1)
- CFB (complement factor B)
- CLCN3 (Cl-/H+ antiporter 3)
- CLDN12 (claudin 12)
- CLOCK (clock circadian regulator)
- CLTC (clathrin heavy chain)
- CPD (carboxypeptidase D)
- CTNND1 (catenin delta 1)
- CTTNBP2NL (CTTNBP2 N-terminal like)
- CYFIP1 (cytoplasmic FMR1 interacting protein 1)
- DENND4C (DENN domain containing 4C)
- DMXL1 (Dmx like 1)
- DOCK1 (dedicator of cytokinesis 1)
- DOCK7 (dedicator of cytokinesis 7)
- DYNC1LI2 (dynein cytoplasmic 1 light intermediate chain 2)
- EHF (ETS homologous factor)
- ERBB3 (erb-b2 receptor tyrosine kinase 3)
- FARP1 (FERM, ARH/RhoGEF and pleckstrin domain protein 1)
- FCHO2 (FCH and mu domain containing endocytic adaptor 2)
- FNDC3A (fibronectin type III domain containing 3A)
- FNIP2 (folliculin interacting protein 2)
- GCLC (glutamate-cysteine ligase catalytic subunit)
- GFPT1 (glutamine--fructose-6-phosphate transaminase 1)
- GK5 (glycerol kinase 5)
- GOLGA4 (golgin A4)
- GOLGB1 (golgin B1)
- GPR107 (G protein-coupled receptor 107)
- GRHL2 (grainyhead like transcription factor 2)
- HEATR5A (HEAT repeat containing 5A)
- HECTD1 (HECT domain E3 ubiquitin protein ligase 1)
- IBTK (inhibitor of Bruton tyrosine kinase)
- ITGAV (integrin subunit alpha V)
- MAOA (monoamine oxidase A)
- MAP4K3 (mitogen-activated protein kinase kinase kinase kinase 3)
- MAP7 (microtubule associated protein 7)
- MON2 (MON2 regulator of endosome-to-Golgi trafficking)
- MRTFB (myocardin related transcription factor B)
- NDUFS1 (NADH:ubiquinone oxidoreductase core subunit S1)
- NECTIN4 (nectin cell adhesion molecule 4)
- ODR4 (odr-4 GPCR localization factor homolog)
- PALS1 (protein associated with LIN7 1, MAGUK p55 family member)
- PDXDC1 (pyridoxal dependent decarboxylase domain containing 1)
- PEX13 (peroxisomal biogenesis factor 13)
- PGM3 (phosphoglucomutase 3)
- PLEKHA5 (pleckstrin homology domain containing A5)
- PLEKHH1 (pleckstrin homology, MyTH4 and FERM domain containing H1)
- PPM1H (protein phosphatase, Mg2+/Mn2+ dependent 1H)
- PTGR2 (prostaglandin reductase 2)
- RALGAPA1 (Ral GTPase activating protein catalytic subunit alpha 1)
- RAPH1 (Ras association (RalGDS/AF-6) and pleckstrin homology domains 1)
- RASAL2 (RAS protein activator like 2)
- SAR1B (secretion associated Ras related GTPase 1B)
- SBF2 (SET binding factor 2)
- SCARB2 (scavenger receptor class B member 2)
- SELENOI (selenoprotein I)
- SERINC5 (serine incorporator 5)
- SGPL1 (sphingosine-1-phosphate lyase 1)
- SHTN1 (shootin 1)
- SLC11A2 (solute carrier family 11 member 2)
- SLC30A9 (solute carrier family 30 member 9)
- SLC31A1 (solute carrier family 31 member 1)
- SLC33A1 (solute carrier family 33 member 1)
- SLC35A3 (solute carrier family 35 member A3)
- SLC35F5 (solute carrier family 35 member F5)
- SLC38A6 (solute carrier family 38 member 6)
- SNX13 (sorting nexin 13)
- SOCS6 (suppressor of cytokine signaling 6)
- TM9SF3 (transmembrane 9 superfamily member 3)
- TMBIM6 (transmembrane BAX inhibitor motif containing 6)
- TMED10 (transmembrane p24 trafficking protein 10)
- TMEM106B (transmembrane protein 106B)
- TMEM144 (transmembrane protein 144)
- TMEM68 (transmembrane protein 68)
- TMEM87A (transmembrane protein 87A)
- TTC8 (tetratricopeptide repeat domain 8)
- UGGT2 (UDP-glucose glycoprotein glucosyltransferase 2)
- UNC13B (unc-13 homolog B)
- USP54 (ubiquitin specific peptidase 54)
- VEZT (vezatin, adherens junctions transmembrane protein)
- VPS13D (vacuolar protein sorting 13 homolog D)
- VPS54 (VPS54 subunit of GARP complex)
- WDR11 (WD repeat domain 11)
- YIPF6 (Yip1 domain family member 6)
- ZC3H14 (zinc finger CCCH-type containing 14)
- ZFYVE16 (zinc finger FYVE-type containing 16)
- ZKSCAN1 (zinc finger with KRAB and SCAN domains 1)
